# proline catabolic process to glutamate (GO:0010133)

Organism: Homo sapiens
Source: miEAA, GO Annotations indirect mature

microRNAs (1):
- hsa-miR-23b-5p
